Organism: Caenorhabditis elegans
Source: Alliance of Genome Resources disease annotations
Evidence codes: IEA electronic annotation

Associated genes (1):
- pat-2 (Integrin alpha pat-2): implicated via orthology, IEA based on ITGA2B (Hsa)

Disease: von Willebrand's disease 1
A von Willebrand's disease characterized by quantitative partial deficiency of circulating VWF that has material basis in heterozygous mutation in the VWF gene on chromosome 12p13.
Identifier: DOID:0060573
Synonyms: von Willebrand disease I; von Willebrand disease type 1; von Willebrand disease type I; VWD1; VWD, TYPE 1
Parent terms: is a von Willebrand's disease
